Relations of Homo sapiens AKTIP in curated interaction databases, through Pathway Commons

AKTIP interacts with ACTB (BioGRID) [PMID 27512140]; ACTN2 (IntAct/BioGRID) [PMID 23414517]; AKT1 (BioGRID/HPRD) [PMID 14749367]; ALDH1A2 (BioGRID) [PMID 33961781]; AP4E1 (BioGRID) [PMID 32073997]; ASS1 (IntAct/BioGRID/HPRD) [PMID 16169070]; BLMH (BioGRID) [PMID 27512140]; C1QBP (BioGRID) [PMID 27512140]; CAND1 (BioGRID) [PMID 27512140]; CENPN (IntAct) [PMID 19549727]; CEP126 (IntAct/BioGRID/HPRD) [PMID 16169070]; CTBP2 (IntAct/BioGRID/HPRD) [PMID 16189514]; CTIF (BioGRID) [PMID 29395067]; DCTN1 (IntAct/BioGRID) [PMID 17353931]; DDRGK1 (BioGRID) [PMID 32807901]; DMXL2 (IntAct/BioGRID) [PMID 23414517]; DNAJA1 (BioGRID) [PMID 27512140]; DYNC1I2 (BioGRID) [PMID 28718761]; DZIP3 (IntAct/BioGRID) [PMID 19549727]; EEF2 (BioGRID) [PMID 27512140]; EFTUD2 (BioGRID) [PMID 27512140]; EGFR (BioGRID) [PMID 25151576, 27535835]; EIF3E (BioGRID) [PMID 27512140]; EIF3L (BioGRID) [PMID 27512140]; EMID1 (IntAct) [PMID 19549727].
AKTIP interacts with ENO1 (BioGRID) [PMID 27512140]; EXOC7 (IntAct/BioGRID/HPRD) [PMID 16169070]; FARP1 (HPRD) [PMID 16169070]; FHIP1A (IntAct/BioGRID) [PMID 26186194, 28514442, 32073997, 33961781, 34882091]; FHIP1B (IntAct/BioGRID/HPRD) [PMID 18799622, 26186194, 28514442, 32073997, 33961781, 34882091]; FHIP2A (IntAct/BioGRID) [PMID 34882091]; FHIP2B (IntAct/BioGRID) [PMID 34882091]; GAPDH (BioGRID) [PMID 27512140]; GTF3C1 (IntAct/BioGRID/HPRD) [PMID 16169070]; H4C1 (BioGRID) [PMID 27512140]; H4C11 (BioGRID) [PMID 27512140]; H4C12 (BioGRID) [PMID 27512140]; H4C13 (BioGRID) [PMID 27512140]; H4C14 (BioGRID) [PMID 27512140]; H4C15 (BioGRID) [PMID 27512140]; H4C16 (BioGRID) [PMID 27512140]; H4C2 (BioGRID) [PMID 27512140]; H4C3 (BioGRID) [PMID 27512140]; H4C4 (BioGRID) [PMID 27512140]; H4C5 (BioGRID) [PMID 27512140]; H4C6 (BioGRID) [PMID 27512140]; H4C8 (BioGRID) [PMID 27512140]; H4C9 (BioGRID) [PMID 27512140]; HACD3 (BioGRID) [PMID 27512140]; HADHA (BioGRID) [PMID 27512140].
AKTIP interacts with HADHB (BioGRID) [PMID 27512140]; HDLBP (IntAct/BioGRID) [PMID 17353931]; HNRNPL (BioGRID) [PMID 27512140]; HOOK1 (IntAct/BioGRID/HPRD) [PMID 17353931, 18799622, 25416956, 26186194, 28514442, 28718761 and 5 more]; HOOK2 (IntAct/BioGRID/HPRD) [PMID 16189514, 18799622, 23414517, 26186194, 28514442, 31515488 and 4 more]; HOOK3 (IntAct/BioGRID/HPRD) [PMID 18799622, 23414517, 26186194, 28514442, 28718761, 32073997 and 1 more]; HSPA1A (BioGRID) [PMID 27512140]; HSPA1B (BioGRID) [PMID 27512140]; HSPA1L (BioGRID) [PMID 27512140]; HSPA7 (BioGRID) [PMID 27512140]; HSPD1 (BioGRID) [PMID 27512140]; IARS1 (BioGRID) [PMID 17353931]; IMMT (IntAct/BioGRID/HPRD) [PMID 16169070]; IPO7 (BioGRID) [PMID 27512140]; KIF1B (BioGRID) [PMID 29395067]; LARS1 (BioGRID) [PMID 27512140]; LMNA (BioGRID) [PMID 27512140]; LMNB1 (BioGRID) [PMID 27512140]; LMNB2 (BioGRID) [PMID 27512140]; MAP3K7 (IntAct/BioGRID) [PMID 23414517]; MARCHF5 (IntAct/BioGRID) [PMID 19549727]; MATR3 (BioGRID) [PMID 27512140]; MRS2 (BioGRID) [PMID 33961781]; MTPN (IntAct) [PMID 19549727]; NAB1 (IntAct/BioGRID) [PMID 26186194, 28514442, 33961781].
AKTIP interacts with NDUFS2 (BioGRID) [PMID 27512140]; NEB (IntAct/BioGRID) [PMID 23414517]; PDE4DIP (IntAct/BioGRID) [PMID 23414517]; PDHB (BioGRID) [PMID 27512140]; PDPK1 (HPRD) [PMID 14749367]; PDS5A (IntAct/BioGRID) [PMID 17353931]; PGGT1B (BioGRID) [PMID 26186194, 33961781]; PHLPP2 (BioGRID) [PMID 27512140]; POLA2 (IntAct/BioGRID) [PMID 16169070]; PRDX2 (BioGRID) [PMID 27512140]; PRKDC (BioGRID) [PMID 27535835]; PSMC5 (BioGRID) [PMID 27512140]; RASGRF2 (IntAct/BioGRID) [PMID 23414517]; RPA1 (IntAct/BioGRID/HPRD) [PMID 16169070]; RPLP2 (BioGRID) [PMID 27512140]; RPS15A (BioGRID) [PMID 27512140]; SELENBP1 (BioGRID) [PMID 27512140]; SERPINB12 (BioGRID) [PMID 27512140]; SLC25A13 (BioGRID) [PMID 27512140]; SSX2IP (IntAct/BioGRID) [PMID 26638075]; ST3GAL6 (HPRD) [PMID 18799622]; SURF2 (BioGRID) [PMID 27512140]; SYCE1 (BioGRID) [PMID 33961781]; TERF1 (BioGRID) [PMID 26110528]; TERF2 (BioGRID) [PMID 26110528].
AKTIP interacts with TIMM50 (IntAct/BioGRID) [PMID 17353931, 27512140]; TKT (BioGRID) [PMID 27512140]; TNFSF13B (IntAct/BioGRID) [PMID 26186194, 28514442, 30833792, 33961781]; TRIM23 (IntAct/BioGRID) [PMID 19549727]; TRIM32 (IntAct/BioGRID) [PMID 23414517, 26186194, 28514442, 33961781]; TRIM35 (IntAct/BioGRID) [PMID 28514442, 33961781]; TRIM41 (IntAct/BioGRID) [PMID 19549727]; TSC1 (IntAct/BioGRID) [PMID 26186194, 28514442, 33961781]; TWNK (IntAct/BioGRID/HPRD) [PMID 16169070]; TXN (BioGRID) [PMID 27512140]; UBC (BioGRID) [PMID 27512140]; UPF2 (IntAct/BioGRID) [PMID 23414517]; UQCRC2 (BioGRID) [PMID 27512140]; UTP14A (IntAct/BioGRID/HPRD) [PMID 16169070]; VCP (BioGRID) [PMID 27512140]; VDAC2 (BioGRID) [PMID 27512140]; VPS16 (BioGRID/HPRD) [PMID 18799622]; VPS18 (BioGRID/HPRD) [PMID 18799622]; VPS28 (BioGRID) [PMID 34449766]; VPS41 (BioGRID) [PMID 18799622]; WHAMMP3 (BioGRID) [PMID 33961781]; YBEY (IntAct) [PMID 19549727]; YME1L1 (BioGRID) [PMID 27512140]; ZNRF2 (BioGRID) [PMID 32265276].
AKTIP is in a complex with FHIP1A (IntAct) [PMID 14681455, 32073997, 34882091]; FHIP1B (IntAct/CORUM) [PMID 14681455, 18799622, 32073997, 34882091]; FHIP2A (IntAct) [PMID 14681455, 32073997, 34882091]; HOOK1 (IntAct/CORUM) [PMID 14681455, 18799622, 32073997, 34882091]; HOOK2 (IntAct/CORUM) [PMID 14681455, 18799622, 32073997, 34882091]; HOOK3 (IntAct/CORUM) [PMID 14681455, 18799622, 32073997, 34882091]; VPS16 (CORUM) [PMID 18799622]; VPS18 (CORUM) [PMID 18799622]; VPS41 (CORUM) [PMID 18799622].